# maturation of LSU-rRNA

Organism: Nakaseomyces glabratus CBS 138
Source: Gene Ontology annotations
Aspect: biological process
Evidence codes: IEA electronic annotation

Any process involved in the maturation of a precursor Large SubUnit (LSU) ribosomal RNA (rRNA) molecule into a mature LSU-rRNA molecule.

Genes annotated directly (1):
- CAGL0L10516g: acts upstream of or within, IEA

Further genes annotated to more specific terms (1):
- CAGL0G09130g

Identifier: GO:0000470
Parent terms: is a rRNA processing; part of ribosomal large subunit biogenesis
Child terms with annotated genes: maturation of LSU-rRNA from tricistronic rRNA transcript (SSU-rRNA, 5.8S rRNA, LSU-rRNA) (1)
